Bicd2
Mus musculus, miEAA, miRTarBase mature

microRNAs (9):
mmu-miR-150-5p, mmu-miR-320-3p, mmu-miR-26a-5p, mmu-miR-124-3p, mmu-miR-149-5p, mmu-miR-1894-5p, mmu-miR-532-3p, mmu-miR-5127, mmu-miR-208a-5p
